PEG3 (paternally expressed 3)
Homo sapiens, ChEA3 tissue library, osteoblast

Content: genes co-expressed with the factor in samples of this tissue

Co-expressed genes (298):
BPGM, IPO13, SLC36A1, NKAPL, PYROXD1, LANCL3, RIT1, CCSER2, RNF14, PCYT1A, SLC12A6, CNKSR2, PAPOLB, CDH13, ENTPD7, RNF6, HIVEP1, CD276, PEA15, ZNF816, NAP1L3, DEUP1, YWHAG, NALF1, WSB2,
ZNF469, OTUD7A, YY2, KDM1B, DNAJC3, MAPK1, STK39, JAG1, FAM106C, CDK6, CGREF1, WDR47, ZFR, HSPB2, SH3PXD2B, LRP12, OSTM1, ZNF30, LRRC2, ARL4C, PTCHD3P1, MTMR9, WNK3, RP11-535M15.2, AZIN1,
BX842568.4, ENAH, PPIC, INHBA, ALKBH8, TMEM181, SPARC, PALM2AKAP2, PIP4K2C, PLEKHB2, ARSB, CCIN, FASTKD1, ZNF542P, ZNF532, SPRYD3, XXYLT1, ENTPD3, SORT1, PLBD1, TUBB2A, HKDC1, E2F3, HYOU1, PGM3,
TNFSF9, DSP, AMMECR1L, SBDS, ADAMTS2, RTN1, TPRG1L, PKP1, SYNJ2, CALHM5, SDC2, ZMPSTE24, ANO10, UTP14C, XK, RRAGC, SMURF2, RAB23, WWP1, ATL1, SPRING1, DGKI, FICD, ARHGAP42, OCRL,
MFAP3, SLC20A2, AMMECR1, RPL7AP28, SLC33A1, ABC14-864958H18.2, TFCP2, TMEM117, FAM27B, MYO5A, H1-9P, SRPRB, FKBP14, ATP2B2, GFM1, RNF216, NPTN, STK32B, AC006116.27, ADAMTS14, VAMP7, DIP2C, ADAT1, KRTAP7-1, RPLP0P2,
GPR27, CHMP7, AP4E1, PCDHB3, ZNF582, PLS3, FAM27E3, LAMP2, CD93, PVR, SDAD1, CTD-2331H12.8, SNX25P1, PTPN3, HUS1, KBTBD8, REM1, STOX2, EN1, ADCY1, SLC25A13, RP4-756H11.5, HOMER1, C22orf23, ATP10D,
PANK3, RP11-693N9.2, LUZP1, IVNS1ABP, ZFP69, DYRK2, GRB10, CALM1, WDR41, CENPBD1P, ZNF569, NARS1, SLC1A4, ZNF132, XYLT1, BX842568.2, ZNF616, HSPA8P4, MSRB3, ZNF136, HEY2, C3orf70, HSPA5, MYOF, SCYL2,
RWDD4, NOTCH3, JKAMP, DACT1, SLC67A2, UBASH3B, ATP8A2, LRRC4C, RIPK4, NCDN, CCND2, PAFAH1B1, OSTF1, ID4, FAM149A, CHST3, STK17A, MTPN, KYAT3, FITM2, ENTREP1, CAP1, IDE, IL33R, EIF4E3,
KPNA3, SP140L, MAP4K5, ELMO2, PRR5L, SLC27A4, UNC13A, NTN4, ADCK1, MAN2A1, RP11-187C18.3, PCDHB4, JADE3, TAF13, PLBD2, KCNE4, SLC18A2, ANKRD6, PCDHB8, ZNF155, ZNF41, PDE3A, CFAP157, BICD2, ZNF28,
PIGM, ANKRD1, CNTN4, FERMT2, NCKAP1, LSM11, STAT4, DNAJB9, GOLGA4, SNX4, KIT, LEPROTL1, GRIK2, PABPC5, SPESP1, PPP2CB, PDLIM5, ULBP2, UBE2QL1, CTC-471J1.10, ABLIM1, PCDHB6, GNAQ, SEPTIN11, EDA,
LRP4, LIG4, PABIR1, KRT79, BBS7, ADGRL3, RC3H2, KIF21A, MMP16, DAGLA, SLC25A30, CHORDC1, ANKFN1, SOAT1, PIGN, PLEKHA8, KIF1B, CRYAB, ANO6, VSTM4, SHOC2, CHST15, NEMF, MYO5B, ANOS1,
PRDM2, KCNMB1, ANKH, MTDH, SPTLC2, MTMR2, ENPEP, PALS1, CPQ, SHISA3, SELENOI, USP38, ARHGAP24, KLF6, CNN3, GRPR, ASS1P12, SLC9A2, MORC2, C8orf48, GPC1, ACTR3, ARPC5
